Gene set: Septo-optic dysplasia
Species: Homo sapiens
Database: Enrichr library Rare Diseases GeneRIF ARCHS4 Predictions
Set type: genes associated with a disease
Resource: https://www.ncbi.nlm.nih.gov/gene/about-generif

Genes (200):
AASS, AC007365.4, ACVR2B, ADAMTS7, ADGRL1, ADGRL2, AIF1L, ALPL, ARHGEF40, ARID3B, ARL3, ARMCX2, ARVCF, AUTS2, B4GALNT4, BCL9, BEX3, BOC, C13orf42, CACHD1, CACNG7, CADM4, CBX1, CBX2, CCDC177,
CD24, CDH2, CDH4, CDK2AP1, CECR2, CENPV, CHD7, CIB2, CLDN6, CNMD, CNTFR, COL26A1, COX7C, CRB2, CSRP2, CTBP2, CTD-2218G20.1, CYP2S1, DBN1, DCLK2, DDR1, DNMT3B, DPPA4, DPYSL3, DPYSL4,
DRAXIN, DTX3, EFS, EMX2, ENAH, EPHB2, EPN2, EXTL3, FAM171A1, FAM171A2, FAM181B, FBN3, FBXL7, FGFBP3, FGFR1, FOXG1, FOXH1, FZD2, FZD3, FZD7, GAREM2, GJC1, GLI2, GLI3, GOLM1,
GPC4, GPR176, GTF2IP1, GULP1, H3-3A, HES5, HIP1, HMGB3, IGDCC3, IGF2BP1, IGF2BP2, IGF2BP3, IGFBP2, IL17RD, JAM3, JARID2, KHDRBS1, KIF1B, KLHL23, L1TD1, LARP7, LIN28A, LLGL1, LOC102724560, LRIG1,
LRRC4B, LRRC4C, LRRN1, MAGED4B, MARCKSL1, MDK, MEX3A, MFAP2, MIDN, MTA3, MYH10, NCAN, NDN, NEO1, NES, NFATC4, NKAIN1, NKAIN4, NLGN2, NLGN3, NLGN4X, NUCKS1, NXN, OLFM2, OTX2,
PCDHGC3, PCGF2, PHC1, PHF21B, PHGDH, PODXL, POU3F3, POU5F1, PSIP1, PTPRS, QKI, RBPMS2, RCOR2, RGMA, RND2, RP11-382A20.3, RPL17P25, RPL37A, RPS15AP38, SALL1, SALL2, SALL3, SALL4, SBK1, SDC3,
SEMA5B, SEMA6A, SEPHS1, SFRP1, SFRP2, SH3PXD2B, SIX3, SLC16A1, SLC7A3, SMARCC1, SMO, SMOC1, SOX1, SOX12, SOX2, SOX21, SP8, TCF7L1, TDRP, TEAD2, TENM3, TERF1, TET1, TMEM47, TMEM98,
TMSB15A, TRIM24, TRIM71, TSPAN11, TSPAN18, TTYH1, UBE2R2, UBTD2, USP44, VANGL2, VRTN, WASF3, WSCD1, YWHAE, ZFTA, ZIC2, ZIC5, ZNF219, ZNF423, ZNF462, ZNF48, ZNF532, ZNF618, ZSCAN10, ZSCAN18
